Organism: Homo sapiens
Source: Enrichr library GWAS Catalog 2025
Set type: genes mapped to variants associated with a trait
Resource: https://www.ebi.ac.uk/gwas

Genes (25):
GNA12, TRPM3, E2F7, PI16, ZPLD1, RCL1, ANKRD30A, ZNF385C, CARD11, FTH1, NBAS, AK3, MINDY2, INCENP, NCMAP, LYZL4, GPR61, KLF9, AMIGO1, SORT1, CSRP2, MOCOS, TMEM229B, VIPR1, NKAIN2

Gene set: SCHIZOPHRENIA, BIPOLAR DISORDER OR MDD X SEX INTERACTION (3DF)
